SREBF1 (sterol regulatory element binding transcription factor 1)
Homo sapiens, TransmiR v3, literature

Activated microRNAs (3):
- hsa-mir-185: feedback loop; PMID 24296663
- hsa-mir-29b: PMID 28527797
- hsa-mir-613: PMID 21310851

Repressed microRNAs (1):
- hsa-mir-153-1: HEK-293T, Luciferase reporter assay; PMID 33491670

Regulated microRNAs, direction not stated (1):
- hsa-mir-107: PMID 25522185
